Organism: Homo sapiens
Source: Gene Ontology annotations
Aspect: biological process
Evidence codes: IBA biological aspect of ancestor; IDA direct assay; IEA electronic annotation; IMP mutant phenotype

Genes annotated directly (3):
- CD180 (CD180 molecule): involved in, IBA
- CD19 (CD19 molecule): involved in, IDA PMID:1373518; IMP PMID:16672701; IEA
- GAPT (GRB2 binding adaptor protein, transmembrane): involved in, IBA

GO term: B cell proliferation involved in immune response
The expansion of a B cell population by cell division following B cell activation during an immune response.
Identifier: GO:0002322
Parent terms: is a B cell activation involved in immune response; is a B cell proliferation
